Cell type: Endothelial cells, Endoderm cells
Species: Mus musculus
Database: singleCellBase
Papers: Single-cell patterning and axis characterization in the murine and human definitive endoderm
Tissue: Endoderm cells

Markers, PMID 33106598 (2):
Icam2 Sox7
